Organism: Mus musculus
Source: miEAA, NPInter mature

microRNAs (10):
- mmu-miR-128-3p
- mmu-miR-144-3p
- mmu-miR-154-5p
- mmu-miR-199a-5p
- mmu-miR-199b-5p
- mmu-miR-22-3p
- mmu-miR-28a-5p
- mmu-miR-488-3p
- mmu-miR-6539
- mmu-miR-708-5p

microRNA set: NONMMUG006100
